# SREBF2 (sterol regulatory element binding transcription factor 2)

Organism: Homo sapiens
Source: ChEA3 tissue library, muscle
Content: genes co-expressed with the factor in samples of this tissue

Co-expressed genes (300):
SOX12, RHOT2, WDR6, NISCH, ADGRB2, MATCAP1, GABBR1, ERBB2, CASKIN1, PAQR6, PTH1R, SEPTIN5, EPOR, FAM131C, TLE6, CYTH2, PRKCZ, BMP7, SAMD10, USP11, PFKP, ATP1A1, DHRS13, CRIP2, OGDHL,
BRSK1, EZR, LRFN1, DVL3, ADGRL1, GATA4, NAA40, ISYNA1, NINL, TEAD2, ADCY6, KCNH2, TSPAN9, CPSF1, DIPK1B, COQ8B, JPH3, LAMB2, ZMYM3, SLC30A3, SLC4A2, PLD3, MAPK8IP3, RBPMS2, ARHGAP39,
TNNT2, DDR1, CCDC8, PPP2R1A, NAT14, FGD1, NRTN, EFNB3, TGIF2, SIX5, HACL2, NDRG4, LPCAT4, SMO, MPP2, SPSB4, TEAD3, EHD4, SYNGAP1, OBSL1, BCAM, PHC1, ARMCX6, STRN4, HAND2,
CELSR1, GATA5, DOC2GP, TSEN54, MACROH2A2, MGAT3, VANGL2, LAMA5, DMWD, ATXN7L3, EPHB3, PRXL2B, CACFD1, LRRC4B, RTL5, RNF44, CDC42BPG, MMP15, GJA3, PAK4, SALL2, TMC6, KNDC1, SLC25A39, FBH1,
NLGN3, MYBPC3, ZC4H2, PYGO2, PNMA8A, NRSN2, COL18A1, UNC119, SLC26A11, ZNF512B, DLG3, PNMA3, TMEM198, SMIM10L2A, SDK2, ABCG4, CABIN1, TMEM259, PRRC2A, MAGED1, RUSF1, ZNF467, DCAF7, SYN1, ZBTB12,
PRRC2B, MACROH2A1, RASSF7, RP11-5P18.10, SLC4A3, MEGF8, EMILIN2, KIFC2, ZFYVE27, HCN4, PITPNA, NKX2-5, PIGQ, MAGED2, ZNF48, CCNJL, LMTK3, RAI1, AKAP8L, GATA6, SMIM10L2B, LPAR2, DVL2, LLGL2, B4GALNT3,
CBX4, NIPSNAP1, SMARCB1, ARHGEF17, IGSF3, MTCH1, SHC2, CTNNA1, ZSCAN1, ATAT1, PI4KAP2, ELFN1, PIGS, EXOC7, TSPYL4, SLC22A17, AGRN, EXTL3, PACS1, HCN3, AKIRIN1, GAL3ST3, CSK, NSMF, AL034550.1,
CIB2, BEX4, REEP6, HAPLN4, CACNA2D2, KCNC3, PCSK4, KCTD15, PGAM1, SYNGR3, MAGEF1, RHBDD2, ARHGAP33, SLC25A6, KCNQ1, ZNF513, RAP1GAP, NCKAP5L, TRIM28, TMEM200C, TUBG2, PHF21B, NME4, SPPL3, AKT1,
TUSC3, TRMU, RIMS3, DNAJC6, FXYD6, MYL9, CDK20, VSTM2L, MTA1, PPP1R26, PDE6B, ITM2C, PBX2, GPR162, GOLGA8A, FAM222A, KIF26B, PRR36, PRMT6, PLEKHG2, UBA1, ZCCHC3, QPRT, HGFAC, CAMSAP3,
SHD, SMAD6, PPP6R1, ATG4B, PDXP, SMIM1, ICAM5, TBX10, PLPPR3, MIR1915HG, NKX2-6, IRF2BPL, SUPT5H, TM9SF4, TSC22D4, CHD4, GGA2, STK36, TMEM127, CYFIP2, C20orf96, PNMA1, ZMIZ2, DOT1L, CADM4,
LRRC73, DSP, RTL6, NECTIN2, NPTN, LLGL1, PTDSS2, TM6SF2, SACK1H, CERS4, GCK, FAM171A1, TM7SF2, DPYSL4, GORASP1, RHPN1, CRACR2B, PPP1R13L, AJM1, PI4KAP1, SPPL2B, NPTXR, MARCKSL1, BSG, EHMT2,
RNF224, RNF207, ARHGAP1, CMTM4, PCDHAC2, SHROOM2, LDB1, DBN1, MST1, LRRC41, SLC25A29, SUGP2, VASH1, ADCY5, RAB6B, MEX3A, GNAS, ENTPD4, PCDHA8, LMNTD2, OR2H2, DERL3, PLEKHA7, APOE, TLNRD1
